epidermal lamellar body
Mus musculus, Gene Ontology annotations

A specialized secretory organelle found in keratinocytes and involved in the formation of an impermeable, lipid-containing membrane that serves as a water barrier and is required for correct skin barrier function.

Identifier: GO:0097209
Parent terms: is a lamellar body
Child terms with annotated genes: epidermal lamellar body membrane (1)
Aspect: cellular component
Evidence codes: IEA electronic annotation; ISO sequence orthology

Genes annotated directly (4):
- Abca12 (ATP-binding cassette, sub-family A member 12): located in, IEA; ISO
- Klk5 (kallikrein related-peptidase 5): located in, ISO
- Klk7 (kallikrein related-peptidase 7 (chymotryptic, stratum corneum)): located in, IEA; ISO
- Spink5 (serine peptidase inhibitor, Kazal type 5): located in, ISO
